Gene list: Syringocystadenoma papilliferum
Species: Homo sapiens
Database: Enrichr library Rare Diseases GeneRIF ARCHS4 Predictions
Set type: genes associated with a disease
Resource: https://www.ncbi.nlm.nih.gov/gene/about-generif

Genes (200):
ABCA12, ADGRF4, AKT1, ALDH3B2, ALS2CL, AMOTL1, ANO1, ANXA8, ANXA8L1, APP, ARF3, ARHGAP35, ATN1, B4GALNT4, BCL9L, BIRC7, BNC1, C1orf116, C22orf23, CACNG4, CADM4, CALML3, CALML5, CAMSAP2, CAPN1,
CAPNS2, CDC42BPB, CDC42BPG, CDH1, CDH3, CDK2, CELSR1, CELSR2, CEP170B, CERS3, CHD4, CIC, CLCA2, CLDN1, CNOT12, COL17A1, COL7A1, CSTA, CTNNB1, CTNND1, DAB2IP, DAG1, DCT, DDR1, DSC3,
DSG3, DSP, DUOXA1, DUSP7, DVL3, DYNLL2, EPHB3, EPN3, EPS8L1, ERBB3, ERF, ESRP1, ESRP2, EVPL, FAM168B, FAT2, FERMT1, FGFBP1, FOXN1, GIPC1, GJB2, GJB3, GJB4, GJB5, GNB1,
GPC1, GPR107, GPR87, GRHL2, GRHL3, GSK3B, GTF2I, GTF2IP4, HAS3, HMG20B, HOXC13, HR, HSPB1, IFFO2, IGSF3, IGSF9, IL20RB, INTS1, IRF6, IRS1, IRX4, ITGB4, ITGB6, ITPKC, JAG2,
JUP, KCTD11, KLK5, KRT14, KRT16, KRT17, KRT6A, KRT6B, KRT75, LAD1, LAMA3, LAMB3, LAMC2, LGALS7, LGALS7B, LSM14B, LY6D, LYPD3, MAP3K6, MDFI, MICALL1, MINK1, MLANA, MMP17, MTCL2,
MYO1B, MYO5A, NECTIN1, NECTIN4, NFE2L1, NHSL3, NOTCH3, NUMA1, PERP, PKP1, PKP3, PLCG1, PLCH2, PLEKHG5, PLXNA1, PLXNB1, PLXNB3, PMEL, PNLIPRP3, PPL, PPP1R13L, PROM2, PRRC2B, PTHLH, PTMS,
PTPN11, PTPRF, PTPRS, PTPRU, PURB, RAB25, RAB5B, RAI1, RARG, RIPK4, RTKN, S100A14, SACK1B, SACK1H, SCRIB, SDC1, SELENON, SEMA3F, SERINC2, SERPINB13, SERPINB5, SFN, SH3GLB2, SH3PXD2B, SLC9A1,
SPINT1, SREBF2, SSH3, ST6GALNAC2, TACSTD2, TBC1D16, TCF20, TEAD2, TFAP2A, TMEM132A, TMEM63B, TMTC2, TNPO2, TNS4, TP63, TRIM29, TSSK1A, TTYH3, TYR, UBE2H, VANGL2, YWHAG, ZNF217, ZNF664, ZNF750
